Relations of Homo sapiens CSNK1G2 in MSigDB transcription factor motif sets, through Pathway Commons

CSNK1G2 has its expression controlled by NFE2L2; REPIN1.